Organism: Homo sapiens
Source: Gene Ontology annotations
Aspect: molecular function
Evidence codes: EXP inferred from experiment; IDA direct assay; IEA electronic annotation; IMP mutant phenotype; ISS sequence or structural similarity; NAS non-traceable author statement

Genes annotated directly (8):
- AKT1 (AKT serine/threonine kinase 1): enables, IMP PMID:10376603
- HSP90AB1 (heat shock protein 90 alpha family class B member 1): enables, ISS
- ESR1 (estrogen receptor 1): enables, NAS PMID:12389206
- HSP90AA1 (heat shock protein 90 alpha family class A member 1): enables, EXP PMID:10781589; IDA PMID:15937123; EXP PMID:9580552; IEA
- NOS1AP (nitric oxide synthase 1 adaptor protein): enables, ISS PMID:18337493
- DYNLL1 (dynein light chain LC8-type 1): enables, IEA
- CALM3 (calmodulin 3): enables, IEA
- ACTB (actin beta): enables, IDA PMID:17502619

Further genes annotated to more specific terms (3):
DDAH1, ATP2B4, CAV1

GO term: nitric-oxide synthase regulator activity
Binds to and modulates the activity of nitric oxide synthase.
Identifier: GO:0030235
Synonyms: nitric oxide synthase regulator activity
Parent terms: is a enzyme regulator activity
Child terms with annotated genes: nitric-oxide synthase inhibitor activity (4)
